Gene signatures from one study
Organism: Homo sapiens
Source: MSigDB 2026.2.Hs, chemical and genetic perturbations
Publication: Ikeda S et al., PMID 19188439
Datasets: GSE13874

Calcium signaling is a central regulator of cardiomyocyte growth and function. Calmodulin is a critical mediator of calcium signals. Because the amount of calmodulin within cardiomyocytes is limiting, the precise control of calmodulin expression is important for the regulation of calcium signaling. In this study, we show for the first time that calmodulin levels are regulated posttranscriptionally in heart failure. The cardiomyocyte-restricted microRNA miR-1 inhibited the translation of calmodulin-encoding mRNAs via highly conserved target sites within their 3' untranslated regions. In keeping with its effect on calmodulin expression, miR-1 downregulated calcium-calmodulin signaling through calcineurin to NFAT. miR-1 also negatively regulated the expression of Mef2a and Gata4, key transcription factors that mediate calcium-dependent changes in gene expression. Consistent with the downregulation of these hypertrophy-associated genes, miR-1 attenuated cardiomyocyte hypertrophy in cultured neonatal rat cardiomyocytes and in the intact adult heart. Our data indicate that miR-1 regulates cardiomyocyte growth responses by negatively regulating the calcium signaling components calmodulin, Mef2a, and Gata4.

IKEDA_MIR133_TARGETS_DN
Genes down-regulated in hypertrophic hearts (due to expression of constitutively active form of PPP3CA) and predicted to be targets of miR-133 microRNA. Source: Table 3S: miR-133 targets: Rel Expr (CN/Ntg) < 1. Study organism: Mus musculus.
5 genes: PRRX1, PPP1R3A, ASPH, RB1CC1, BTBD3

IKEDA_MIR133_TARGETS_UP
Genes up-regulated in hypertrophic hearts (due to expression of constitutively active form of PPP3CA) and predicted to be targets of miR-133 microRNA. Source: Table 3S: miR-133 targets: Rel Expr (CN/Ntg) > 1. Study organism: Mus musculus.
44 genes: NDRG1, RBMX, CDC42, PTPRO, NFAT5, EBF2, ELAVL1, EIF4G3, APPBP2, PPP2CA, SLC23A2, DNAJB6, NCOA6, CYLD, HS2ST1, SACM1L, AKAP9, ASPH, MYH9, GPC6, RAPH1, HIF1A, RABGAP1, RAP2C, SLC6A6, SNX1, MAFK, USP32, LHFPL6, PITPNB, GNAI3, RBPJ, MAML1, ANKRD12, ARPC5, SGPP1, PPP1R12A, FMNL2, CTBP2, ACTR3, DDX3X, SEC61B, PTPRD, YWHAQ

IKEDA_MIR1_TARGETS_DN
Genes down-regulated in hypertrophic hearts (due to expression of constitutively active form of PPP3CA) and predicted to be targets of miR-1 microRNA. Source: Table 3S: miR-1 targets: Rel Expr (CN/Ntg) < 1. Study organism: Mus musculus.
7 genes: CLCN3, EIF4E, HSPD1, MMD, MTSS1, RBFOX1, STK39

IKEDA_MIR1_TARGETS_UP
Genes up-regulated in hypertrophic hearts (due to expression of constitutively active form of PPP3CA) and predicted to be targets of miR-1 microRNA. Source: Table 3S: miR-1 targets: Rel Expr (CN/Ntg) > 1. Study organism: Mus musculus.
53 genes: SEC62, SF3B1, GCLC, ARCN1, ACVR1, SMAP1, SEC63, VAMP4, KAT6B, TPM3, ZFP36L2, ARRDC3, JAG1, CORO1C, IGF1, ARFIP1, EDN1, CREM, GNPDA2, HNRNPR, CRIM1, PRKACB, PICALM, FNDC3B, CLTC, CNN3, YWHAQ, DDX3X, BDNF, YWHAZ, PLK2, NUCLEOLIN, ANP32E, ARHGAP21, FNDC3A, ARF4, PDCD10, CITED2, CPEB1, FZD7, ATP6V1A, SYNCRIP, RSBN1, E2F5, GPRC5B, RRBP1, EFNB2, PDCD4, TBC1D15, UBE2H, SPRED1, PMP22, NFAT5

IKEDA_MIR30_TARGETS_DN
Genes down-regulated in hypertrophic hearts (due to expression of constitutively active form of PPP3CA) and predicted to be targets of miR-30 microRNA. Source: Table 3S: miR-30 targets: Rel Expr (CN/Ntg) < 1. Study organism: Mus musculus.
24 genes: RABGAP1L, HSPD1, PANK1, ESRRG, RNF139, IGF2R, ADGRL3, IRX4, CPEB3, TMEFF1, CHD9, SATB2, GJA1, NEDD4L, ZDHHC17, DNAAF9, PCDH10, ANO4, CDH13, STK39, RBFOX1, BCL2L11, MMD, ATP2A2

IKEDA_MIR30_TARGETS_UP
Genes up-regulated in hypertrophic hearts (due to expression of constitutively active form of PPP3CA) and predicted to be targets of miR-30 microRNA. Source: Table 3S: miR-30 targets: Rel Expr (CN/Ntg) > 1. Study organism: Mus musculus.
117 genes: MAML1, SPPL3, ARHGEF6, MAF, HDGFL3, PHTF2, WDR44, SSBP2, GNAO1, ARF4, ASAP1, GTF2H1, HIC2, PELI1, RRAD, PI4K2B, GNA13, CAPZA1, PTPN2, LARGE1, PIP4K2A, DDAH1, BNC2, KRAS, CDK6, ACTN1, DDX46, RNF44, ACVR1, SNAI1, TNRC6A, NRBF2, VKORC1L1, USP47, PDCD10, MARCKS, CPNE8, SLC6A6, RAI14, CNOT6, GALNT7, IRS2, KDM3A, LRRC17, BDNF, SEC23A, FNDC3B, BECN1, NEDD4, DPYSL2, WDR7, USP34, MAP4K4, NFAT5, SON, ELMO1, SEMA3A, CFL2, PPFIA1, NFIB, SLC4A7, RAP2C, BCL2, GFPT2, DMD, CSNK1G1, XPR1, JUN, CPEB2, UBE2V2, NRIP1, FNDC3A, UBE2D2, TBC1D15, ARID4B, USP15, ELL, RASA1, NOVA1, CCPG1, SOCS6, PLCB4, SCAF4, PPP1R12A, YWHAZ, IRS1, SEMA6D, P4HA1, AP3S1, EPC2, CALM1, PTBP3, PAPOLA, TFDP1, LRRC8D, CLOCK, NCAM1, DTNA, ATP2B1, MYH10, CAST, MAN1A2, CPEB4, B4GALT5, RAPH1, XPO1, GOLGA4, UBE2J1, ARID4A, CCND2, DONSON, ITSN1, CHD9, ADGRL3, CELF2, TAOK1, IER5
